# striated muscle contraction

Organism: Homo sapiens
Source: Harmonizome dataset GO Biological Process Annotations 2015
Set type: biological process

A process in which force is generated within striated muscle tissue, resulting in the shortening of the muscle. Force generation involves a chemo-mechanical energy conversion step that is carried out by the actin/myosin complex activity, which generates force through ATP hydrolysis. Striated muscle is a type of muscle in which the repeating units (sarcomeres) of the contractile myofibrils are arranged in registry throughout the cell, resulting in transverse or oblique striations observable at the level of the light microscope. (Gene Ontology, GO_0006941)

Genes (73):
SCN1B, TNNC2, CHUK, CACNA1S, CHRNA1, SCN5A, GAA, SCN3B, ATP1A2, JSRP1, MYL4, MYLK2, TTN, SMAD5, PGAM2, PSEN2, ALDOA, PIK3CA, MYL3, TNF, KLHL41, STAC3, CCDC78, MYBPC3, TNNI2,
TNNT1, SCN2B, CHRND, KCNH2, MB, DTNA, ANK2, VEGFB, ARHGEF11, MAP2K3, ATP8A2, MAP2K6, SLC8A1, NKX2-5, NOS1, TCAP, CASQ2, MYL2, RYR3, KCNQ1, TNNI3, ATP1A1, MYH6, TNNT3, MYH3,
RPS6KB1, ACTC1, MYH14, MYH7, HOMER1, MYL1, KCNE5, TNNC1, CSRP3, RCSD1, SMPX, ARG2, TAFAZZIN, PPP1R13L, RYR2, TPM1, SCN4B, SRSF1, DMD, CHRNB1, GRK2, MYH8, ATP1B1

Link: http://amigo.geneontology.org/amigo/term/GO:0006941
